Organism: Mus musculus
Source: Mouse Genome Informatics, Mammalian Phenotype annotations of single-gene genotypes
Further genes annotated only to more specific terms: 632

Genes whose perturbation gives this phenotype (5):
- Adam28 (a disintegrin and metallopeptidase domain 28): Adam28<tm1.2Dica>/Adam28<tm1.2Dica> PMID:30647853
- Lmbr1l (limb region 1 like): Lmbr1l<em1Btlr>/Lmbr1l<em1Btlr> PMID:31073040
- Nup210 (nucleoporin 210): Nup210<enuI476T>/Nup210<enuI476T> PMID:30323813
- Pld4 (phospholipase D family member 4): Pld4<thss>/Pld4<thss> PMID:30679154
- Wipf1 (WAS/WASL interacting protein family, member 1): Wipf1<tm1Geha>/Wipf1<tm1Geha> PMID:17086554

Phenotype: abnormal alpha-beta T cell morphology
any structural anomaly of a T cell that expresses an alpha-beta T cell receptor complex
Identifier: MP:0012762
Synonyms: abnormal alpha-beta T lymphocyte morphology; abnormal alpha-beta T-cell morphology; abnormal alpha-beta T-lymphocyte morphology
Parent terms: is a abnormal T cell morphology
Child terms with annotated genes: abnormal double-positive T cell morphology (143); abnormal CD4-positive, alpha beta T cell morphology (429); abnormal CD8-positive, alpha beta T cell morphology (369); abnormal NK T cell morphology (112); abnormal alpha-beta intraepithelial T cell morphology (13); abnormal alpha-beta T cell number (537)
